Organism: Homo sapiens
Source: miEAA, miRTarBase mature

microRNAs (8):
- hsa-miR-586
- hsa-miR-5011-5p
- hsa-miR-1277-5p
- hsa-miR-6083
- hsa-miR-5196-3p
- hsa-miR-4799-5p
- hsa-miR-4793-5p
- hsa-miR-190a-3p

microRNA set: IMPG2
